Organism: Homo sapiens
Source: miEAA, NPInter precursor

microRNAs (6):
hsa-mir-107, hsa-mir-448, hsa-mir-148b, hsa-mir-6838, hsa-mir-137, hsa-mir-421

microRNA set: NONHSAG043011
